4,5-dihydropyrazole-1,5-dicarboxylic acid 1-((4-chlorophenyl)-amide) 5-(2-oxo-2H-(1,3')bipyridinyl-6'-yl)-amide
Homo sapiens, Harmonizome dataset CTD Gene-Chemical Interactions

Link: http://ctdbase.org/detail.go?type=chem&acc=C545880
Set type: chemical
Association: gene-chemical associations by manual literature curation
Measurement: association by literature curation

Genes (9):
CYP1A2, CYP2A6, CYP2B6, CYP2C18, CYP2C19, CYP2C9, CYP2D6, CYP2E1, CYP3A4
